Gene set: BDH1
Species: Homo sapiens
Database: Harmonizome dataset Pathway Commons Protein-Protein Interactions
Description: 3-hydroxybutyrate dehydrogenase, type 1. This gene encodes a member of the short-chain dehydrogenase/reductase gene family. The encoded protein forms a homotetrameric lipid-requiring enzyme of the mitochondrial membrane and has a specific requirement for phosphatidylcholine for optimal enzymatic activity. The encoded protein catalyzes the interconversion of acetoacetate and (R)-3-hydroxybutyrate, the two major ketone bodies produced during fatty acid catabolism. Alternatively spliced transcript variants encoding the same protein have been described. [provided by RefSeq, Jul 2008] (NCBI Entrez Gene Database, 622)
Link: http://www.ncbi.nlm.nih.gov/gene/622
Set type: interacting protein
Association: protein-protein associations from low-throughput or high-throughput protein-protein interaction data
Measurement: association by data aggregation

Genes (143):
- ACIN1 (apoptotic chromatin condensation inducer 1)
- ADNP (activity dependent neuroprotector homeobox)
- AGPS (alkylglycerone phosphate synthase)
- AIFM1 (apoptosis inducing factor mitochondria associated 1)
- AKAP8 (A-kinase anchoring protein 8)
- AKAP8L (A-kinase anchoring protein 8 like)
- APP (amyloid beta precursor protein)
- ATAD2 (ATPase family AAA domain containing 2)
- ATG2B (autophagy related 2B)
- ATP2A3 (ATPase sarcoplasmic/endoplasmic reticulum Ca2+ transporting 3)
- BAG2 (BAG cochaperone 2)
- BAZ1B (bromodomain adjacent to zinc finger domain 1B)
- BCL11B (BCL11 transcription factor B)
- BCLAF1 (BCL2 associated transcription factor 1)
- CAD (carbamoyl-phosphate synthetase 2, aspartate transcarbamylase, and dihydroorotase)
- CALU (calumenin)
- CCT3 (chaperonin containing TCP1 subunit 3)
- CCT4 (chaperonin containing TCP1 subunit 4)
- CEBPZ (CCAAT enhancer binding protein zeta)
- CEP57 (centrosomal protein 57)
- CLPB (ClpB family mitochondrial disaggregase)
- CPSF1 (cleavage and polyadenylation specific factor 1)
- CPT1A (carnitine palmitoyltransferase 1A)
- DDX19A (DEAD-box helicase 19A)
- DDX20 (DEAD-box helicase 20)
- DDX27 (DEAD-box helicase 27)
- DDX41 (DEAD-box helicase 41)
- DICER1 (dicer 1, ribonuclease III)
- DKC1 (dyskerin pseudouridine synthase 1)
- DNAJA1 (DnaJ heat shock protein family (Hsp40) member A1)
- DNAJA2 (DnaJ heat shock protein family (Hsp40) member A2)
- DNAJA3 (DnaJ heat shock protein family (Hsp40) member A3)
- DNAJB11 (DnaJ heat shock protein family (Hsp40) member B11)
- DNAJB2 (DnaJ heat shock protein family (Hsp40) member B2)
- DNAJB6 (DnaJ heat shock protein family (Hsp40) member B6)
- DNTTIP2 (deoxynucleotidyltransferase terminal interacting protein 2)
- EBNA1BP2 (EBNA1 binding protein 2)
- ERLIN2 (ER lipid raft associated 2)
- ETV5 (ETS variant transcription factor 5)
- ETV6 (ETS variant transcription factor 6)
- GCFC2 (GC-rich sequence DNA-binding factor 2)
- GCN1 (GCN1 activator of EIF2AK4)
- GEMIN2 (gem nuclear organelle associated protein 2)
- GEMIN4 (gem nuclear organelle associated protein 4)
- H1-10 (H1.10 linker histone)
- H3C2 (H3 clustered histone 2)
- HDAC11 (histone deacetylase 11)
- HDAC6 (histone deacetylase 6)
- HEATR1 (HEAT repeat containing 1)
- HHIP (hedgehog interacting protein)
- HJURP (Holliday junction recognition protein)
- HSD17B12 (hydroxysteroid 17-beta dehydrogenase 12)
- HUWE1 (HECT, UBA and WWE domain containing E3 ubiquitin protein ligase 1)
- IGF2BP3 (insulin like growth factor 2 mRNA binding protein 3)
- IK (IK cytokine)
- IKZF1 (IKAROS family zinc finger 1)
- IQCB1 (IQ motif containing B1)
- KDM1A (lysine demethylase 1A)
- MAIP1 (matrix AAA peptidase interacting protein 1)
- MCCC2 (methylcrotonyl-CoA carboxylase subunit 2)
- MDN1 (midasin AAA ATPase 1)
- MLF2 (myeloid leukemia factor 2)
- MSH6 (mutS homolog 6)
- MYCBP2 (MYC binding protein 2)
- NDUFA10 (NADH:ubiquinone oxidoreductase subunit A10)
- NOP2 (NOP2 nucleolar protein)
- NOP56 (NOP56 ribonucleoprotein)
- NUP133 (nucleoporin 133)
- NUP153 (nucleoporin 153)
- NUP50 (nucleoporin 50)
- NUP85 (nucleoporin 85)
- NUP93 (nucleoporin 93)
- NUP98 (nucleoporin 98 and 96 precursor)
- OBI1 (ORC ubiquitin ligase 1)
- PAXBP1 (PAX3 and PAX7 binding protein 1)
- PDCD11 (programmed cell death 11)
- PES1 (pescadillo ribosomal biogenesis factor 1)
- PHIP (PHIP subunit of CUL4-Ring ligase complex)
- PLAA (phospholipase A2 activating protein)
- PML (PML nuclear body scaffold)
- PNN (pinin, desmosome associated protein)
- POLR2A (RNA polymerase II subunit A)
- POLR2B (RNA polymerase II subunit B)
- PPAN (peter pan homolog)
- PPP6R1 (protein phosphatase 6 regulatory subunit 1)
- PPP6R3 (protein phosphatase 6 regulatory subunit 3)
- PRKDC (protein kinase, DNA-activated, catalytic subunit)
- PRPF6 (pre-mRNA processing factor 6)
- PUF60 (poly(U) binding splicing factor 60)
- RB1 (RB transcriptional corepressor 1)
- RBM12B-AS1 (RBM12B antisense RNA 1)
- RBM14 (RNA binding motif protein 14)
- RBM22 (RNA binding motif protein 22)
- RBM28 (RNA binding motif protein 28)
- RBM34 (RNA binding motif protein 34)
- RCN1 (reticulocalbin 1)
- RCN2 (reticulocalbin 2)
- RCOR2 (REST corepressor 2)
- RIF1 (replication timing regulatory factor 1)
- RRP12 (ribosomal RNA processing 12 homolog)
- RUNX1 (RUNX family transcription factor 1)
- SEC16A (SEC16 homolog A, endoplasmic reticulum export factor)
- SF3A1 (splicing factor 3a subunit 1)
- SF3B2 (splicing factor 3b subunit 2)
- SLC25A10 (solute carrier family 25 member 10)
- SLC25A42 (solute carrier family 25 member 42)
- SMARCC1 (SWI/SNF related BAF chromatin remodeling complex subunit C1)
- SMC1A (structural maintenance of chromosomes 1A)
- SMC3 (structural maintenance of chromosomes 3)
- SMC4 (structural maintenance of chromosomes 4)
- SMN2 (survival of motor neuron 2, centromeric)
- SNW1 (SNW domain containing 1)
- SON (SON DNA and RNA binding protein)
- SRRM2 (serine/arginine repetitive matrix 2)
- STAG1 (STAG1 cohesin complex component)
- SUGT1 (SGT1 assembly cochaperone of MIS12 kinetochore complex)
- SYNE2 (spectrin repeat containing nuclear envelope protein 2)
- TFIP11 (tuftelin interacting protein 11)
- THRAP3 (thyroid hormone receptor associated protein 3)
- TIMM50 (translocase of inner mitochondrial membrane 50)
- TRIM27 (tripartite motif containing 27)
- TTC27 (tetratricopeptide repeat domain 27)
- TTF2 (transcription termination factor 2)
- UBR5 (ubiquitin protein ligase E3 component n-recognin 5)
- USP47 (ubiquitin specific peptidase 47)
- USP7 (ubiquitin specific peptidase 7)
- USP9X (ubiquitin specific peptidase 9 X-linked)
- UTP14A (UTP14A small subunit processome component)
- UTP18 (UTP18 small subunit processome component)
- UTP4 (UTP4 small subunit processome component)
- UTP6 (UTP6 small subunit processome component)
- WDR33 (WD repeat domain 33)
- WDR36 (WD repeat domain 36)
- WDR74 (WD repeat domain 74)
- WRNIP1 (WRN helicase interacting protein 1)
- XAB2 (XPA binding protein 2)
- YBX2 (Y-box binding protein 2)
- YBX3 (Y-box binding protein 3)
- YLPM1 (YLP motif containing 1)
- ZFR (zinc finger RNA binding protein)
- ZMYM2 (zinc finger MYM-type containing 2)
- ZMYM3 (zinc finger MYM-type containing 3)
- ZNF326 (zinc finger protein 326)
